microRNA set: GO0021846 cell proliferation in forebrain
Species: Rattus norvegicus
Database: miEAA, miRWalk GO mature

microRNAs (6):
rno-miR-200a-3p, rno-miR-200b-3p, rno-miR-200c-3p, rno-miR-429, rno-miR-192-5p, rno-miR-215
